KEGG_MEDICUS_REFERENCE_DESMOSOME_VIMENTIN_FILAMENTS
Homo sapiens, MSigDB 2026.2.Hs, KEGG MEDICUS pathways

Pathway Definition from KEGG: (DSC2,DSG2) == (PKP2,JUP+DSP) == (DES,VIM) == Z-disc. Desmosome - Vimentin filaments. Pathway ID: N01758. Pathway type: Reference. Pathway class: nt06539 Cytoskeleton in muscle cells.

Exact source: N01758

Members (7):
DES DSC2 DSG2 DSP JUP PKP2 VIM
